sterol:steryl ester interconversion
Saccharomyces cerevisiae, YeastCyc, ConsensusPathDB

Genes (5):
- ARE2 (sterol acyltransferase)
- ARE1 (sterol acyltransferase)
- TGL1 (sterol esterase)
- YEH1 (sterol esterase)
- YEH2 (sterol esterase)
